Atg12-Atg5-Atg16 complex
Mus musculus, Gene Ontology annotations

A protein complex required for the expansion of the autophagosomal membrane. In budding yeast, this complex consists of Atg12p, Atg5p and Atg16p.

Identifier: GO:0034274
Parent terms: is a transferase complex; part of cytoplasm
Aspect: cellular component
Evidence codes: IBA biological aspect of ancestor; IDA direct assay; IEA electronic annotation; ISO sequence orthology; ISS sequence or structural similarity

Genes annotated directly (6):
- Atg12 (autophagy related 12): part of, IDA PMID:12665549; IBA; IEA; ISO
- Atg16l1 (autophagy related 16 like 1): part of, IDA PMID:12665549; ISS; IBA; IEA; 1 more
- Atg16l2 (autophagy related 16 like 2): part of, IDA PMID:12665549; IEA; ISO
- Atg3 (autophagy related 3): part of, IEA; ISO
- Atg5 (autophagy related 5): part of, IDA PMID:12665549; IBA; IEA; ISO
- Wdfy3 (WD repeat and FYVE domain containing 3): colocalizes with, ISO
